abnormal interleukin-12b secretion
Mus musculus (genes given as human orthologs), Harmonizome dataset MPO Gene-Phenotype Associations

anomaly in the production or release of the p40 cytokine subunit that is a component of both interleukin-12 and interleukin-23 (Mammalian Phenotype Ontology, MP_0008668)

Link: http://www.informatics.jax.org/searches/Phat.cgi?id=MP:0008668
Set type: phenotype
Association: gene-phenotype associations from phenotyping studies of knockout mice
Measurement: association by various assays depending on phenotype

Genes (27):
TLR5 CCL13 IKBKG CARD9 LGALS3 MYD88 NFKBID IRAK4 TICAM1 CLEC6A CD200R1 LGMN IRAK3 TLR9 TLR2 ARRB2 FCER1G MAVS TIRAP TLR7 NFIL3 MAP3K8 IFNGR1 UNC93B1 TNIP1
ZC3H12A MEFV
